Organism: Homo sapiens
Source: Harmonizome dataset GO Biological Process Annotations
Set type: biological process
Association: gene-biological process associations from curated gene annotations
Measurement: association by literature curation

Genes (70):
TAB3, MAPK3, TLR2, IRAK1, CREB1, MAPK1, NFKBIB, LY96, DUSP7, DUSP6, ATF2, NOD1, UBC, MAP2K6, RPS6KA3, MYD88, RIPK2, MAP2K1, TLR4, BTK, MAPK10, UBA52, MAP3K1, RELA, MAP2K3,
IKBKB, RPS6KA2, MAPK9, IKBKG, FOS, TIRAP, MAPK14, MAP2K2, NOD2, TLR6, MAP2K4, DUSP3, MAP2K7, NFKB2, CD36, ATF1, TAB1, NFKB1, UBE2N, RPS6KA1, IRAK2, MAP3K7, DUSP4, IRAK4, TRAF6,
MAPKAPK2, MAPK7, PELI1, PPP2R5D, NFKBIA, RPS6KA5, CD14, CDK1, MEF2A, TAB2, ELK1, MAPK8, JUN, MAPKAPK3, UBB, MAPK11, MEF2C, PELI2, RPS27A, CHUK

Gene list: toll-like receptor tlr1:tlr2 signaling pathway
A series of molecular signals initiated by the binding of a heterodimeric TLR1:TLR2 complex to one of it's physiological ligands, followed by transmission of the signal by the activated receptor, and ending with regulation of a downstream cellular process, e.g. transcription. (Gene Ontology, GO_0038123)
Link: http://amigo.geneontology.org/amigo/term/GO:0038123
